Organism: Homo sapiens
Source: miEAA, GO Annotations indirect mature

microRNAs (312):
hsa-miR-328-5p, hsa-miR-4795-5p, hsa-miR-30a-5p, hsa-miR-3127-3p, hsa-miR-519b-3p, hsa-miR-520a-5p, hsa-miR-19a-3p, hsa-miR-877-3p, hsa-miR-373-3p, hsa-miR-3920, hsa-miR-4263, hsa-miR-6840-3p, hsa-miR-130a-3p, hsa-miR-4505, hsa-miR-148a-3p, hsa-miR-8485, hsa-miR-4656, hsa-miR-5680, hsa-miR-548x-5p, hsa-miR-5689, hsa-miR-3130-5p, hsa-miR-106a-5p, hsa-miR-4257, hsa-miR-190a-3p, hsa-miR-660-5p,
hsa-miR-4509, hsa-miR-1227-3p, hsa-miR-208b-5p, hsa-miR-603, hsa-miR-424-5p, hsa-miR-363-3p, hsa-miR-548n, hsa-miR-7151-3p, hsa-miR-503-5p, hsa-miR-146b-3p, hsa-miR-1468-3p, hsa-miR-4430, hsa-miR-488-3p, hsa-miR-623, hsa-miR-576-5p, hsa-miR-6756-3p, hsa-miR-4322, hsa-miR-2467-3p, hsa-miR-4488, hsa-miR-935, hsa-miR-431-5p, hsa-miR-3135b, hsa-miR-6086, hsa-miR-5089-5p, hsa-miR-512-3p,
hsa-miR-4795-3p, hsa-let-7e-5p, hsa-miR-2355-3p, hsa-miR-3122, hsa-miR-92a-3p, hsa-miR-891b, hsa-miR-7976, hsa-miR-18a-3p, hsa-miR-223-3p, hsa-miR-3913-5p, hsa-miR-367-3p, hsa-miR-6867-3p, hsa-miR-4296, hsa-miR-3613-3p, hsa-miR-4312, hsa-miR-6075, hsa-miR-8054, hsa-let-7d-5p, hsa-miR-3614-5p, hsa-miR-4680-5p, hsa-miR-6734-3p, hsa-miR-3671, hsa-miR-3192-3p, hsa-miR-6715a-3p, hsa-miR-3178,
hsa-miR-548aw, hsa-miR-4285, hsa-miR-203b-3p, hsa-miR-204-5p, hsa-miR-454-3p, hsa-miR-4799-5p, hsa-miR-646, hsa-miR-6076, hsa-miR-548az-5p, hsa-miR-3147, hsa-miR-7158-3p, hsa-miR-876-5p, hsa-miR-4668-5p, hsa-miR-519d-3p, hsa-miR-518a-5p, hsa-miR-5589-5p, hsa-miR-4276, hsa-miR-1236-3p, hsa-miR-4717-5p, hsa-miR-6807-5p, hsa-let-7b-5p, hsa-miR-6865-3p, hsa-miR-6828-5p, hsa-miR-302b-3p, hsa-miR-372-5p,
hsa-miR-548ah-5p, hsa-miR-670-3p, hsa-miR-5704, hsa-miR-6797-3p, hsa-miR-15b-5p, hsa-miR-6838-5p, hsa-miR-5011-5p, hsa-miR-6512-3p, hsa-miR-4645-3p, hsa-miR-5586-5p, hsa-miR-762, hsa-miR-4469, hsa-miR-4741, hsa-miR-296-5p, hsa-miR-6773-5p, hsa-miR-126-5p, hsa-miR-4498, hsa-miR-15a-3p, hsa-miR-32-5p, hsa-miR-629-3p, hsa-miR-548t-5p, hsa-miR-7113-3p, hsa-miR-520f-3p, hsa-miR-520a-3p, hsa-miR-4479,
hsa-miR-2277-3p, hsa-miR-651-3p, hsa-miR-519a-3p, hsa-miR-4675, hsa-miR-4762-3p, hsa-miR-3609, hsa-miR-4313, hsa-let-7i-5p, hsa-miR-550b-2-5p, hsa-miR-4697-3p, hsa-miR-1237-5p, hsa-miR-520e-3p, hsa-miR-4667-3p, hsa-miR-335-5p, hsa-miR-515-3p, hsa-miR-4287, hsa-miR-4433b-5p, hsa-miR-302d-3p, hsa-miR-152-3p, hsa-miR-301b-3p, hsa-miR-6720-5p, hsa-miR-1-3p, hsa-miR-3158-5p, hsa-miR-4295, hsa-miR-545-5p,
hsa-miR-29b-1-5p, hsa-miR-302c-3p, hsa-miR-4524a-3p, hsa-miR-6516-5p, hsa-miR-619-5p, hsa-miR-520c-3p, hsa-miR-515-5p, hsa-miR-6780b-3p, hsa-miR-937-5p, hsa-miR-5787, hsa-miR-19b-3p, hsa-miR-6829-5p, hsa-miR-208a-5p, hsa-miR-33a-5p, hsa-miR-148b-3p, hsa-miR-4731-5p, hsa-miR-320a-3p, hsa-miR-301a-3p, hsa-miR-6499-3p, hsa-miR-136-5p, hsa-miR-6851-3p, hsa-miR-330-3p, hsa-miR-578, hsa-miR-6830-5p, hsa-miR-519e-5p,
hsa-miR-4492, hsa-miR-548f-5p, hsa-miR-6887-3p, hsa-miR-362-3p, hsa-miR-4635, hsa-miR-4726-3p, hsa-miR-4329, hsa-miR-6749-3p, hsa-miR-6832-3p, hsa-miR-3941, hsa-miR-1291, hsa-miR-605-5p, hsa-miR-1290, hsa-miR-6849-3p, hsa-miR-184, hsa-miR-4789-5p, hsa-miR-5580-3p, hsa-miR-4499, hsa-miR-1203, hsa-miR-4433a-5p, hsa-miR-130b-3p, hsa-let-7g-5p, hsa-miR-5001-5p, hsa-miR-4438, hsa-miR-195-5p,
hsa-miR-6890-3p, hsa-miR-26b-5p, hsa-miR-3194-5p, hsa-miR-3666, hsa-miR-4780, hsa-miR-21-5p, hsa-miR-5702, hsa-miR-3652, hsa-miR-1587, hsa-miR-5193, hsa-miR-411-5p, hsa-miR-425-3p, hsa-miR-149-5p, hsa-miR-4691-5p, hsa-miR-191-5p, hsa-miR-6842-3p, hsa-miR-1295b-3p, hsa-miR-520g-3p, hsa-miR-4646-3p, hsa-miR-377-5p, hsa-miR-4529-5p, hsa-miR-4458, hsa-miR-92b-3p, hsa-miR-372-3p, hsa-miR-224-5p,
hsa-miR-302e, hsa-miR-4697-5p, hsa-miR-4482-5p, hsa-miR-6124, hsa-miR-151a-3p, hsa-miR-4524a-5p, hsa-miR-4804-5p, hsa-miR-4463, hsa-miR-6500-3p, hsa-miR-519c-3p, hsa-miR-4796-3p, hsa-miR-497-5p, hsa-miR-4252, hsa-miR-329-3p, hsa-miR-1250-3p, hsa-miR-3133, hsa-let-7a-5p, hsa-miR-607, hsa-miR-125a-5p, hsa-miR-548av-5p, hsa-miR-548k, hsa-miR-3620-5p, hsa-miR-4511, hsa-miR-542-3p, hsa-miR-4267,
hsa-miR-527, hsa-miR-6724-5p, hsa-miR-93-5p, hsa-miR-4500, hsa-miR-106b-5p, hsa-miR-20a-5p, hsa-miR-17-5p, hsa-miR-1287-5p, hsa-let-7f-5p, hsa-miR-33b-3p, hsa-miR-519e-3p, hsa-miR-339-5p, hsa-miR-3180-5p, hsa-miR-652-3p, hsa-miR-4719, hsa-miR-520h, hsa-miR-6506-5p, hsa-miR-29a-5p, hsa-miR-455-3p, hsa-miR-193b-3p, hsa-miR-4744, hsa-miR-6885-5p, hsa-let-7c-5p, hsa-miR-20b-5p, hsa-miR-4325,
hsa-miR-203a-3p, hsa-miR-676-3p, hsa-miR-4265, hsa-miR-7703, hsa-miR-4425, hsa-miR-888-5p, hsa-miR-302a-3p, hsa-miR-4298, hsa-miR-526b-3p, hsa-miR-98-5p, hsa-miR-16-5p, hsa-miR-1302, hsa-miR-548aj-5p, hsa-miR-433-5p, hsa-miR-25-3p, hsa-miR-6775-3p, hsa-miR-15a-5p, hsa-miR-4685-3p, hsa-miR-3167, hsa-miR-520d-3p, hsa-miR-766-3p, hsa-miR-1305, hsa-miR-6792-3p, hsa-miR-520b-3p, hsa-miR-4747-3p,
hsa-miR-548g-5p, hsa-miR-6839-5p, hsa-miR-6504-3p, hsa-miR-526b-5p, hsa-miR-4694-3p, hsa-miR-4524b-5p, hsa-miR-548as-3p, hsa-miR-155-5p, hsa-miR-525-5p, hsa-miR-186-3p, hsa-miR-378j, hsa-miR-202-3p

microRNA set: cell volume homeostasis (GO:0006884)
